Gene list: HP_RED_EYE
Species: Homo sapiens
Database: MSigDB 2026.2.Hs, Human Phenotype Ontology
Description: Red eye. A reddish appearance over the white part (sclera) of the eye ranging from a few enlarged blood vessels appearing as wiggly lines over the sclera to a bright red color completely covering to sclera. []
Exact source: HP:0025337

Members (144):
AAAS, AARS1, ABCA12, AEBP1, AIRE, ALDH3A2, ALOX12B, ALOXE3, AP1B1, AP1G1, ASPRV1, ATP2A2, BLNK, BTD, BTK, BTNL2, C4A, CARS1, CCR1, CD19, CD79A, CD79B, COL17A1, COL7A1, CR2,
CYP4F22, DBR1, DDB2, DKC1, DNASE1L3, DNMT3B, DUX4, DUX4L1, ERAP1, ERCC1, ERCC2, ERCC3, ERCC4, ERCC6, ERCC8, FAS, FBN1, FERMT1, FGF10, FGFR2, FGFR3, FOXC1, FOXC2, FRG1, GATA1,
GJB2, GJB6, GMPPA, GNAS, GSN, GTF2E2, GTF2H5, HLA-B, HLA-DRB1, HLCS, HPD, IARS2, ICOS, IFNGR1, IGHM, IGLL1, IGSF3, IKZF1, IL10, IL12A, IL12A-AS1, IL23R, IRF4, KAT6A, KLRC4,
LBR, LIPN, LRBA, LRP1, LRRC8A, LYN, LYZ, MAB21L1, MAPT, MBTPS2, MEFV, MPLKIP, MTTP, NIPAL4, NLRP1, NLRP3, NOD2, PAX1, PAX6, PIK3CD, PIK3R1, PLG, POLH, PSMB4, PSMB8,
PTCRA, PTPN22, RAG1, RAG2, RECQL, RNF113A, RNF125, SAMD9, SAT1, SCN9A, SDR9C7, SHMT2, SLC39A4, SMCHD1, SPI1, SPINK5, SREBF1, STAT4, STX11, STX16, SULT2B1, TARS1, TBK1, TCF3, TFRC,
TGFBI, TGM1, TKT, TLR4, TNFRSF13B, TNFRSF13C, TNFRSF1A, TP63, TRAPPC11, TRIM44, UBAC2, UROD, UROS, USB1, VPS33A, WAS, XPA, XPC, ZFX
